# regulation of reactive oxygen species metabolic process (GO:2000377)

Organism: Homo sapiens
Source: miEAA, GO Annotations indirect mature

microRNAs (280):
hsa-miR-548az-3p, hsa-miR-656-3p, hsa-miR-488-3p, hsa-miR-6828-3p, hsa-miR-19b-3p, hsa-miR-7-5p, hsa-miR-29a-5p, hsa-miR-3714, hsa-miR-483-5p, hsa-miR-544b, hsa-miR-6739-5p, hsa-miR-877-5p, hsa-miR-137-3p, hsa-miR-216a-5p, hsa-miR-372-5p, hsa-miR-6730-5p, hsa-miR-186-5p, hsa-miR-498-5p, hsa-miR-3664-5p, hsa-miR-7110-3p, hsa-miR-373-5p, hsa-miR-548ar-3p, hsa-miR-206, hsa-miR-193a-3p, hsa-miR-892c-3p,
hsa-miR-1281, hsa-miR-183-5p, hsa-miR-802, hsa-miR-6815-5p, hsa-miR-378a-5p, hsa-miR-193b-5p, hsa-miR-627-3p, hsa-miR-6077, hsa-miR-2276-3p, hsa-miR-6794-3p, hsa-miR-3925-5p, hsa-miR-377-3p, hsa-miR-141-3p, hsa-miR-377-5p, hsa-miR-452-5p, hsa-miR-655-3p, hsa-miR-339-5p, hsa-miR-671-5p, hsa-miR-5007-5p, hsa-miR-548e-5p, hsa-miR-4755-3p, hsa-miR-335-3p, hsa-miR-148b-5p, hsa-miR-24-1-5p, hsa-miR-200a-3p,
hsa-miR-3200-3p, hsa-miR-185-5p, hsa-miR-6874-3p, hsa-miR-520h, hsa-miR-6824-5p, hsa-miR-1228-3p, hsa-miR-6733-5p, hsa-miR-1305, hsa-miR-520d-5p, hsa-miR-181d-5p, hsa-miR-19a-3p, hsa-miR-340-5p, hsa-miR-548e-3p, hsa-miR-6879-3p, hsa-miR-3926, hsa-miR-142-3p, hsa-miR-196a-3p, hsa-miR-370-3p, hsa-miR-503-5p, hsa-miR-6865-5p, hsa-miR-548s, hsa-miR-7151-3p, hsa-miR-25-3p, hsa-miR-3973, hsa-miR-613,
hsa-miR-4670-3p, hsa-miR-3180-5p, hsa-miR-4435, hsa-miR-6509-3p, hsa-miR-4659a-3p, hsa-miR-1301-5p, hsa-miR-148a-5p, hsa-miR-524-5p, hsa-miR-369-3p, hsa-miR-766-3p, hsa-miR-744-3p, hsa-miR-4646-5p, hsa-miR-1236-3p, hsa-miR-6128, hsa-miR-942-5p, hsa-miR-6720-5p, hsa-miR-4786-5p, hsa-miR-6502-5p, hsa-miR-1267, hsa-miR-3622b-3p, hsa-miR-134-5p, hsa-miR-4537, hsa-miR-6787-3p, hsa-miR-181a-5p, hsa-miR-202-5p,
hsa-miR-3652, hsa-miR-513a-5p, hsa-miR-9-3p, hsa-miR-1-3p, hsa-miR-4635, hsa-miR-6885-5p, hsa-miR-3622a-3p, hsa-miR-3192-5p, hsa-miR-4298, hsa-miR-337-3p, hsa-miR-328-5p, hsa-miR-3922-3p, hsa-miR-1227-3p, hsa-miR-573, hsa-miR-4793-3p, hsa-miR-204-5p, hsa-miR-6808-5p, hsa-miR-509-3-5p, hsa-miR-3663-3p, hsa-miR-122-5p, hsa-miR-3912-3p, hsa-miR-1303, hsa-miR-3176, hsa-miR-320a-3p, hsa-miR-195-5p,
hsa-miR-6783-5p, hsa-miR-6760-3p, hsa-miR-200c-5p, hsa-miR-532-5p, hsa-miR-3187-3p, hsa-miR-23a-3p, hsa-miR-5680, hsa-miR-455-3p, hsa-miR-548f-3p, hsa-miR-6880-5p, hsa-miR-4659b-3p, hsa-miR-3662, hsa-miR-3685, hsa-miR-10a-3p, hsa-miR-520g-3p, hsa-miR-371a-5p, hsa-miR-5700, hsa-miR-708-5p, hsa-miR-452-3p, hsa-miR-4324, hsa-miR-6732-3p, hsa-miR-4423-5p, hsa-miR-6836-3p, hsa-miR-511-5p, hsa-miR-208a-5p,
hsa-miR-361-5p, hsa-miR-4485-5p, hsa-miR-6516-5p, hsa-miR-505-3p, hsa-miR-3611, hsa-miR-5688, hsa-miR-548a-3p, hsa-miR-5582-3p, hsa-miR-6817-3p, hsa-miR-1301-3p, hsa-miR-506-3p, hsa-miR-495-3p, hsa-miR-6893-5p, hsa-miR-4686, hsa-miR-6728-3p, hsa-miR-520a-5p, hsa-miR-26b-5p, hsa-miR-6778-3p, hsa-miR-181b-5p, hsa-miR-23b-3p, hsa-miR-1304-3p, hsa-miR-340-3p, hsa-miR-6802-5p, hsa-miR-224-5p, hsa-miR-6765-3p,
hsa-miR-6849-3p, hsa-miR-3616-5p, hsa-miR-630, hsa-miR-6827-3p, hsa-miR-187-5p, hsa-miR-1200, hsa-miR-216b-5p, hsa-miR-3668, hsa-miR-6895-3p, hsa-miR-658, hsa-miR-513c-5p, hsa-miR-508-5p, hsa-miR-767-3p, hsa-miR-6506-5p, hsa-miR-3190-3p, hsa-miR-4701-5p, hsa-miR-484, hsa-miR-181c-5p, hsa-miR-204-3p, hsa-miR-6086, hsa-miR-5681a, hsa-miR-27a-3p, hsa-miR-3613-3p, hsa-miR-6885-3p, hsa-miR-3192-3p,
hsa-miR-6891-3p, hsa-miR-4762-3p, hsa-miR-6818-3p, hsa-miR-10a-5p, hsa-miR-4430, hsa-miR-6768-3p, hsa-miR-4484, hsa-miR-1279, hsa-miR-194-5p, hsa-miR-130b-3p, hsa-miR-3153, hsa-miR-8485, hsa-miR-486-3p, hsa-miR-374c-5p, hsa-miR-525-5p, hsa-miR-593-3p, hsa-miR-4653-3p, hsa-miR-758-3p, hsa-miR-1250-3p, hsa-miR-4736, hsa-miR-371b-5p, hsa-miR-27b-3p, hsa-miR-4676-3p, hsa-miR-3160-5p, hsa-miR-329-3p,
hsa-miR-1276, hsa-miR-208b-5p, hsa-miR-3650, hsa-miR-6071, hsa-miR-193b-3p, hsa-miR-362-3p, hsa-miR-3190-5p, hsa-miR-5007-3p, hsa-miR-3671, hsa-miR-367-5p, hsa-miR-7703, hsa-miR-3152-5p, hsa-miR-1302, hsa-miR-6873-3p, hsa-miR-6501-5p, hsa-miR-6771-3p, hsa-miR-619-5p, hsa-miR-519d-5p, hsa-miR-7852-3p, hsa-miR-6875-3p, hsa-miR-149-5p, hsa-miR-4252, hsa-miR-8060, hsa-miR-6499-3p, hsa-miR-124-3p,
hsa-miR-221-3p, hsa-miR-181a-2-3p, hsa-miR-6830-3p, hsa-miR-3689d, hsa-miR-548an, hsa-miR-940, hsa-miR-607, hsa-miR-4695-3p, hsa-miR-3920, hsa-miR-616-5p, hsa-miR-6072, hsa-miR-4421, hsa-miR-583, hsa-miR-4639-3p, hsa-miR-5699-3p, hsa-miR-4262, hsa-miR-203a-3p, hsa-miR-92a-3p, hsa-miR-4684-5p, hsa-miR-6512-3p, hsa-miR-335-5p, hsa-miR-3976, hsa-miR-514b-5p, hsa-miR-3148, hsa-miR-10b-5p,
hsa-miR-4742-3p, hsa-miR-4314, hsa-miR-3910, hsa-miR-384, hsa-miR-588
